repressing transcription factor binding (GO:0070491)
Caenorhabditis elegans, WormEnrichr library Coexpression Predicted GO Molecular Function 2018

Set type: genes predicted for the term from their co-expression with genes already linked to it

Genes (113):
ags-3, alg-2, arf-1, asd-1, ash-2, atf-6, C56E6.2, cbp-1, cdc-14, cdc-25.2, cdl-1, cdt-1, cec-4, ced-10, ceh-16, ceh-20, ceh-27, ceh-32, ceh-38, cfz-2, cht-1, cpd-2, cpf-2, cst-1, cwn-2,
cyd-1, dct-1, dhhc-1, dhhc-10, dpff-1, dpy-27, dsh-1, ebax-1, ekl-4, elof-1, epc-1, epg-7, epg-9, exc-4, exc-9, eya-1, F54E7.9, fkb-1, flh-2, fox-1, gldi-4, gna-1, goa-1, his-72, hlh-14,
hlh-2, hmg-1.2, hmp-1, hrpa-1, hst-6, htz-1, ife-4, inx-2, inx-3, kin-19, let-19, let-381, let-418, let-526, let-60, lgg-2, lhpp-1, lin-26, lsy-12, lsy-2, mbk-2, mdt-18, mec-8, mig-2, mls-2,
nfyb-1, nrde-3, nsy-1, nuaf-6, pab-2, pbrm-1, peli-1, pha-4, pkn-1, plr-1, pmk-1, pptr-1, prp-40, puf-9, R04A9.7, rabr-1, rnp-2, rpoa-49, sel-12, sex-1, sld-5, sms-2, snr-1, sox-2, sucl-1,
swan-1, sys-1, T07F10.3, ubc-3, unc-130, vhl-1, wrm-1, Y17G7B.18, Y39G8B.2, Y54E10A.10, Y54G11A.9, zip-7, ztf-11
